Organism: Homo sapiens
Source: TransmiR v3, ChIP-seq

Level 1: binding at a predicted promoter (29):
- hsa-mir-10396a
- hsa-mir-10401
- hsa-mir-12119
- hsa-mir-12136
- hsa-mir-1293
- hsa-mir-1302-10
- hsa-mir-197
- hsa-mir-21
- hsa-mir-3064
- hsa-mir-3648-1
- hsa-mir-3648-2
- hsa-mir-3913-1
- hsa-mir-3913-2
- hsa-mir-4515
- hsa-mir-4520-2
- hsa-mir-4530
- hsa-mir-4638
- hsa-mir-4663
- hsa-mir-4793
- hsa-mir-4999
- hsa-mir-5047
- hsa-mir-6505
- hsa-mir-6529
- hsa-mir-663a
- hsa-mir-6724-1
- hsa-mir-6724-3
- hsa-mir-6842
- hsa-mir-6859-2
- hsa-mir-7-3

Level 2: binding at a promoter supported by high-throughput data (53):
hsa-mir-4779, hsa-mir-6821, hsa-mir-4295, hsa-mir-6859-3, hsa-mir-5091, hsa-mir-4657, hsa-mir-6894, hsa-mir-4730, hsa-mir-6878, hsa-mir-18a, hsa-mir-762, hsa-mir-6844, hsa-mir-5009, hsa-mir-4485, hsa-mir-4782, hsa-mir-8077, hsa-mir-5094, hsa-mir-6847, hsa-mir-5089, hsa-mir-647, hsa-mir-4723, hsa-mir-1304, hsa-mir-5587, hsa-mir-6751, hsa-mir-548e,
hsa-mir-4512, hsa-mir-6837, hsa-mir-92a-1, hsa-mir-3157, hsa-mir-1236, hsa-mir-6791, hsa-mir-580, hsa-mir-3155a, hsa-mir-6758, hsa-mir-6733, hsa-mir-611, hsa-mir-186, hsa-mir-4461, hsa-mir-19a, hsa-mir-3177, hsa-mir-6805, hsa-mir-6516, hsa-mir-17, hsa-mir-3176, hsa-mir-4727, hsa-mir-19b-1, hsa-mir-6895, hsa-mir-6831, hsa-mir-1914, hsa-mir-4258,
hsa-mir-20a, hsa-mir-6797, hsa-mir-922

Transcription factor: ELK4 (ETS transcription factor ELK4)
